GO term: positive regulation of establishment of cell polarity regulating cell shape
Species: Mus musculus
Database: Gene Ontology annotations
Description: Any process that activates or increases the frequency, rate or extent of establishment of cell polarity regulating cell shape.
Identifier: GO:2000784
Parent terms: is a positive regulation of establishment or maintenance of cell polarity regulating cell shape; is a regulation of establishment of cell polarity regulating cell shape
Regulates: positively regulates establishment of cell polarity regulating cell shape
Aspect: biological process
Evidence codes: IEA electronic annotation; ISO sequence orthology

Genes annotated directly (1):
- Cfl1 (cofilin 1, non-muscle): involved in, ISO; IEA
